abnormal mitochondrial shape
Mus musculus, Mouse Genome Informatics, Mammalian Phenotype annotations of single-gene genotypes

any anomaly in the characteristic surface outline or contour of a mitochondria

Identifier: MP:0011633
Synonyms: abnormal mitochondria shape
Parent terms: is a abnormal mitochondrial morphology
Child terms with annotated genes: abnormal skeletal muscle fiber mitochondrial shape (1)

Genes whose perturbation gives this phenotype (22):
- Adgrg6 (adhesion G protein-coupled receptor G6): Adgrg6<tm1Taki>/Adgrg6<tm1Taki> PMID:24082093
- Chchd2 (coiled-coil-helix-coiled-coil-helix domain containing 2): Chchd2<tm1Noha>/Chchd2<tm1Noha> PMID:33631794
- Cisd2 (CDGSH iron sulfur domain 2): Cisd2<Gt(XS0445)Wtsi>/Cisd2<Gt(XS0445)Wtsi> PMID:22343142
- Col6a3 (collagen, type VI, alpha 3): Col6a3<tm2.1Chu>/Col6a3<tm2.1Chu> PMID:24563484; Col6a3<tm2.1Chu>/Col6a3<+> PMID:24563484
- Dguok (deoxyguanosine kinase): Dguok<tm1.1Anka>/Dguok<tm1.1Anka> PMID:31127938
- Dnm2 (dynamin 2): Dnm2<tm4.1Ics>/Dnm2<+> PMID:32809972
- Lrrk2 (leucine-rich repeat kinase 2): Lrrk2<tm1.1Hlme>/Lrrk2<tm1.1Hlme> PMID:25836420; Lrrk2<tm1.1Hlme>/Lrrk2<+> PMID:25836420
- Mrs2 (MRS2 magnesium transporter): Mrs2<em1Muma>/Mrs2<em1Muma> PMID:33035451
- Mss51 (MSS51 mitochondrial translational activator): Mss51<tm1(KOMP)Vlcg>/Mss51<tm1(KOMP)Vlcg> PMID:29913553
- Mtfmt (mitochondrial methionyl-tRNA formyltransferase): Mtfmt<em1Heb>/Mtfmt<em1Heb> PMID:36983072
- Ndufa13 (NADH:ubiquinone oxidoreductase subunit A13): Ndufa13<tm1Xc>/Ndufa13<tm1Xc> PMID:15367666
- Npc1 (NPC intracellular cholesterol transporter 1): Npc1<m1N>/Npc1<m1N> PMID:15644330
- Opa1 (OPA1, mitochondrial dynamin like GTPase): Opa1<tm1.1Geno>/Opa1<+> PMID:23250881
- Pgam5 (phosphoglycerate mutase family member 5): Pgam5<tm1d(EUCOMM)Wtsi>/Pgam5<tm1d(EUCOMM)Wtsi> PMID:26582950
- Ryr1 (ryanodine receptor 1, skeletal muscle): Ryr1<m1Nisw>/Ryr1<+> PMID:25564733
- Slc8a1 (solute carrier family 8 (sodium/calcium exchanger), member 1): Slc8a1<tm1Yin>/Slc8a1<tm1Yin> PMID:12781968
- Stmn2 (stathmin-like 2): Stmn2<em1Jmi>/Stmn2<em1Jmi> PMID:35767949
- Tbc1d21 (TBC1 domain family, member 21): Tbc1d21<tm1.1Yhln>/Tbc1d21<tm1.1Yhln> PMID:32976492
- Them5 (thioesterase superfamily member 5): Them5<tm1Hem>/Them5<tm1Hem> PMID:22586271
- Tlr2 (toll-like receptor 2): Tlr2<tm1Kir>/Tlr2<tm1Kir> PMID:15546996
- Tmem70 (transmembrane protein 70): Tmem70<tm1a(KOMP)Wtsi>/Tmem70<tm1a(KOMP)Wtsi> PMID:28173120
- Vps35 (VPS35 retromer complex component): Vps35<tm1.1Mjff>/Vps35<tm1.1Mjff> PMID:33745227; Vps35<tm1.1Hlw>/Vps35<+> PMID:33257649

Further genes annotated to more specific terms (1):
Vdac3
